distal genital tubercle of female
Mus musculus, Alliance of Genome Resources curated wild-type expression

Identifier: EMAPA:30484
Parent terms: is a distal genital tubercle; part of genital tubercle of female
Child terms with annotated genes: mesenchyme of distal genital tubercle of female (23); skin of distal genital tubercle of female (12)
Aspect: anatomical structure

Genes expressed here (38):
- Ptgfr (prostaglandin F receptor): (TS21, RNA in situ)
- Cpm (carboxypeptidase M): (TS21, RNA in situ)
- Trpm1 (transient receptor potential cation channel, subfamily M, member 1): (TS21, RNA in situ)
- Gja1 (gap junction protein, alpha 1): (TS21, RNA in situ)
- Kcnk1 (potassium channel, subfamily K, member 1): (TS21, RNA in situ)
- Wnt7a (WNT family member 7A): (TS21, RNA in situ)
- Tspan12 (tetraspanin 12): (TS21, RNA in situ)
- Hs3st3b1 (heparan sulfate (glucosamine) 3-O-sulfotransferase 3B1): (TS21, RNA in situ)
- Tfap2b (transcription factor AP-2 beta): (TS21, RNA in situ)
- Dlx6os3 (distal-less homeobox 6, opposite strand 3): (TS21, RNA in situ)
- Msx1 (msh homeobox 1): (TS21, RNA in situ)
- Smoc2 (SPARC related modular calcium binding 2): (TS21, RNA in situ)
- Msx2 (msh homeobox 2): (TS21, RNA in situ)
- Mup11 (major urinary protein 11): (TS21, RNA in situ)
- Hoxb13 (homeobox B13): (TS21, RNA in situ)
- Dkk1 (dickkopf WNT signaling pathway inhibitor 1): (TS21, RNA in situ)
- Col19a1 (collagen, type XIX, alpha 1): (TS21, RNA in situ)
- Dlx6os1 (distal-less homeobox 6, opposite strand 1): (TS21, RNA in situ)
- Sostdc1 (sclerostin domain containing 1): (TS21, RNA in situ)
- Dsg2 (desmoglein 2): (TS21, RNA in situ)
- Dlx1 (distal-less homeobox 1): (TS21, RNA in situ)
- Tfap2c (transcription factor AP-2, gamma): (TS21, RNA in situ)
- Kcnab1 (potassium voltage-gated channel, shaker-related subfamily, beta member 1): (TS21, RNA in situ)
- Dlx5 (distal-less homeobox 5): (TS21, RNA in situ)
- Frzb (frizzled-related protein): (TS21, RNA in situ)
- Osr2 (odd-skipped related 2): (TS21, RNA in situ)
- Prdm1 (PR domain containing 1, with ZNF domain): (TS21, RNA in situ)
- Dsc3 (desmocollin 3): (TS21, RNA in situ)
- Serpinb3b (serine (or cysteine) peptidase inhibitor, clade B (ovalbumin), member 3B): (TS21, RNA in situ)
- Apcdd1 (adenomatosis polyposis coli down-regulated 1): (TS21, RNA in situ)
- Wnt5a (WNT family member 5A): (TS21, RNA in situ)
- Igfbp2 (insulin-like growth factor binding protein 2): (TS21, RNA in situ)
- Irs4 (insulin receptor substrate 4): (TS21, RNA in situ)
- Col17a1 (collagen, type XVII, alpha 1): (TS21, RNA in situ)
- Lef1 (lymphoid enhancer binding factor 1): (TS21, RNA in situ)
- Wif1 (Wnt inhibitory factor 1): (TS21, RNA in situ)
- Syt13 (synaptotagmin XIII): (TS21, RNA in situ)
- Cxcl14 (C-X-C motif chemokine ligand 14): (TS21, RNA in situ)
